# protein maturation

Organism: Homo sapiens
Source: Harmonizome dataset GO Biological Process Annotations 2023
Set type: biological process
Association: gene-biological process associations from curated gene annotations
Measurement: association by literature curation

Any process leading to the attainment of the full functional capacity of a protein. (Gene Ontology, GO_0051604)

Genes (118):
CIAO2B, CASP1, ZNG1E, HSPD1, GZMA, CPN1, CTSS, TYSND1, NNAT, CASP3, SDE2, TSPAN5, MMEL1, DDI2, NDUFAB1, PARL, GALNT2, MMP16, CPE, TESC, DNAJB11, NCSTN, LIPT1, OGT, CTSG,
ADAMTS3, TSPAN15, BACE1, CPM, ECEL1, CLN3, ADAM10, TSPAN14, CNTN1, CASP10, NLRP3, ISCA1, XPNPEP3, PCSK5, DUOXA2, GLRX3, KEL, TASP1, CIAO2A, MMS19, PCSK6, AASDHPPT, CPXM1, TSPAN33, SORL1,
NAA20, MBTPS1, METAP1, LMF1, TMPRSS4, PSEN1, PHEX, PCSK4, MMP14, NAA60, F12, F7, CASP2, CCS, PCSK1, AFG3L2, MBTPS2, NAA15, APH1B, EEF1AKMT4-ECE2, PCSK2, NAA50, MME, PRSS37, NAA11,
STUB1, NAA10, METAP2, ADAM19, CASP9, PITRM1, CPXM2, PSEN2, CASP4, ECE1, TLL2, SRGN, GCSH, TLL1, CASP7, MAGEF1, FURIN, PRPH2, BACE2, LONP2, ACTMAP, APH1A, LIPT2, CIAO1, NAA35,
BOLA2, CPD, PSENEN, AANAT, ECE2, RAP1GDS1, NAA16, ASPRV1, ADAM17, GZMB, CASP8, AEBP1, PTCH1, BMP1, ADAMTS13, CPZ, LMF2, PCSK7

Link: http://amigo.geneontology.org/amigo/term/GO_0051604
